# Nuclear Body Organization (GO:0030575)

Organism: Homo sapiens
Source: Enrichr library GO Biological Process 2026
Set type: genes annotated to a Gene Ontology biological process
Resource: http://www.geneontology.org/

Genes (14):
CDKN2A, WRAP53, AFF2, HIPK2, ZPR1, PML, USPL1, VRK1, DYRK3, SERBP1, USP50, HABP4, SRPK2, ETS1
